Organism: Homo sapiens
Source: Enrichr library Jensen COMPARTMENTS
Set type: proteins located in a subcellular compartment
Resource: http://compartments.jensenlab.org/

Genes (28):
BUB1, CCL27, CD69, CLEC11A, DNAJA3, ESPL1, KIF2C, MDC1, NIPBL, PDS5A, PLK1, RAD21, RAD21L1, REC8, SGO1, SGO2, SMARCA1, SMARCA2, SMC1A, SMC1B, SNTG1, SPO11, STAG1, STAG2, STAG3,
SYCP3, SYN3, WAPL

Gene set: Mitotic cohesin complex
